# ZNF30 (zinc finger protein 30)

Organism: Homo sapiens
Source: ChEA3 tissue library, pancreas
Content: genes co-expressed with the factor in samples of this tissue

Co-expressed genes (300):
ORC3, CPSF3, ACTL6A, CHCHD3, ERCC8, PRMT3, WDR53, NUP35, NCBP2, CHCHD4, NUP37, NOL11, FASTKD3, PEX3, FARSB, C5orf34, UTP15, MRPS9, MRPL35, C1QBP, TIMM8A, AIFM1, RFC4, ZC3HC1, NIF3L1,
RPP40, NPM1, DDX47, MRPL15, COPS3, GLO1, GTF2E1, CDC23, CCT4, VPS26A, CDK7, SUV39H2, RFC3, UMPS, CCT8, GLMN, HAT1, TRMT61B, NIP7, OAT, RAN, FAM216A, PSMA2, PARPBP, PSMA1,
EIF4A3, MAD2L1, PPIH, NAE1, TFAM, RPF2, RUVBL1, OSGEPL1, KNSTRN, KPNA2, EBNA1BP2, CETN3, TIMCC, PPIA, UBA3, MARS2, KATNA1, ALG6, ORC5, EIF3I, EIF3M, MRPS30, PBK, WDR75, MDH1,
C9orf43, PHB1, PSMG1, ILF2, PWP1, ANP32E, POC5, DAP3, HPRT1, GTF2H2C_2, INTS13, USP39, PDHX, PDHA1, TRMT10C, PMS2P7, GLRX3, PSMD4, VTA1, PMS2P10, PSMD10, NIFK, AC083899.3, FBXO5, MB21D2,
RTN4IP1, ZMYM1, ZFP69B, PSMD14, CCNB2, RBM45, PRDX1, MRPL39, GEMIN5, YARS2, SNRNP40, COQ2, GMPS, COQ3, BUB3, EEF1E1P1, WDCP, PMS2P1, SRSF7, CCNB1, UCHL5, MIS18A, HSPA14, PAK1IP1, PSMA4,
UTP18, MRPS35, BRIX1, SLC25A5, SDHB, CENPQ, RMI1, MRPS22, METTL4, GLA, RBBP7, CENPN, DKC1, LYAR, PTTG1, ATP1B3, SSB, EIF2S1, DARS1, PDCD2L, SMS, FH, TBCE, CDC123, ZNF670,
TIMM17A, SLC35G1, CKS2, TMEM81, GCSHP5, MRPL3, SUMO2P17, WDR12, TIMM21, ASF1A, NPM1P9, NME1, BCCIP, DENR, IPO11, RPA1, POLE3, POLR2D, THOC3, YY2, TXNDC9, PNO1, CYCS, HCCS, CAPZA1,
PPWD1, NDC80, MSH2, TAF5, TIMM23, SF3B6, AASDHPPT, RP11-27I1.4, PPAT, MRPL58, CCT5, GGCT, PRIM1, TAF9, ZHX1-C8orf76, NEK2, HSPE1, MRPL47, VDAC3, DRG1, ZNF177, CKS1B, CSTF2, MND1, NUDT19,
LIN9, RDM1, HAUS1, SLC25A1P5, DBF4, GPN1, MRM2, DESI2, TCP1, ZKSCAN4, C10orf88, ATP5F1B, CNBP, BZW2, MBLAC2, LRR1, IARS2, CACYBP, OIP5, FBXO45, HENMT1, NDC1, CENPW, TMA16, POLR1F,
STOML2, NEDD1, TMEM177, PCMT1, SFR1, TIPRL, TRIM55, PSMD11, VDAC1, SCML2, NDUFS2, PSMB7, NKRF, RARS1, CNOT9, BFSP1, PCNA, MRPL30, MAD2L1BP, AIRIM, NOC3L, PDZD11, LYPLA1, RIDA, ITGB1BP1,
PPIL1, MTCH2, AL022067.1, CCT2, DCAF13, HSPD1, RPS7P1, PIMREG, DCUN1D5, ZNF887P, RFC5, CEP57L1, RP3-382I10.7, LSM12, PDCL3, C6orf52, SDHD, RPE, HDAC8, PMS1, FAM86JP, SNRPC, RAD54B, PRDX3, SLC22A16,
BRMS1L, IMMT, ZNF182, GTF2H1, ATP5PO, CCDC51, CYB5B, AK2, COMMD2, MTFR2, RINT1, MRPS27, SLC35A1, MRPL19, IDH3B, PCOLCE2, AUNIP, OLA1, MALSU1, NFYB, BTF3, PINX1, GRPEL1, YAE1, ATPSCKMT
